Organism: Homo sapiens
Source: Harmonizome dataset HMDB Metabolites of Enzymes
Set type: metabolite
Association: protein-metabolite associations by manual literature curation
Measurement: association by literature curation

Genes (34):
CETP, LIPF, DGAT1, LIPE, APOA5, CPT1A, LIPC, APOA1, P4HB, PNLIP, CEL, APOB, PNLIPRP1, DGAT2, CPT1B, MOGAT3, LPL, MOGAT1, PNPLA4, MOGAT2, CES1, PNLIPRP2, APOC3, PNPLA3, APOE,
LIPG, CD36, MTTP, CPT2, PLB1, MGLL, APOA4, SLC27A1, LIPA

Set: TG(20:1(11Z)/18:3(9Z,12Z,15Z)/22:5(4Z,7Z,10Z,13Z,16Z))
Link: http://www.hmdb.ca/metabolites/HMDB50748
